N-acetyl-L-aspartate-L-glutamate ligase activity
Rattus norvegicus, Gene Ontology annotations

Catalysis of the reaction: ATP + N-acetyl-L-aspartate + L-glutamate = ADP + phosphate + N-acetylaspartyl-glutamate.

Identifier: GO:0072590
Parent terms: is a ligase activity, forming carbon-nitrogen bonds
Aspect: molecular function
Evidence codes: IBA biological aspect of ancestor; IEA electronic annotation; ISO sequence orthology

Genes annotated directly (3):
- Rimkla (ribosomal modification protein rimK-like family member A): enables, IBA; IEA; ISO
- Rimklb (ribosomal modification protein rimK-like family member B): enables, IBA; IEA; ISO
- Rimklbl1 (ribosomal modification protein rimK-like family member B like 1): enables, IBA; IEA
